Organism: Mus musculus
Source: Gene Ontology annotations
Aspect: molecular function
Evidence codes: IBA biological aspect of ancestor; IDA direct assay; IEA electronic annotation; ISO sequence orthology; ISS sequence or structural similarity; TAS traceable author statement

Genes annotated directly (14):
- Jakmip1 (janus kinase and microtubule interacting protein 1): enables, IBA; ISO PMID:14718537
- Gabarap: enables, IBA; ISO; IEA
- Plcl1 (phospholipase C-like 1): enables, TAS PMID:15464766; ISO PMID:16754670
- Shisa7 (shisa family member 7): enables, IDA PMID:31601770; IBA
- Lhfpl4 (lipoma HMGIC fusion partner-like protein 4): enables, IDA PMID:28978485; IDA PMID:29742426; IBA; ISO; 1 more
- Gabarapl1: enables, IBA
- Trak2 (trafficking protein, kinesin binding 2): enables, ISO
- Plcl2 (phospholipase C-like 2): enables, IEA; ISO PMID:16754670
- Akap5 (A kinase anchor protein 5): enables, IBA; ISO
- Arfgef2 (ARF guanine nucleotide exchange factor 2): enables, ISS; ISO; IEA
- Erbb4: enables, IDA (part of cell surface receptor signaling pathway; occurs in plasma membrane; occurs in postsynaptic density membrane; has input Gabra1) PMID:24218551
- Ppp2ca (protein phosphatase 2 (formerly 2A), catalytic subunit, alpha isoform): enables, IDA (occurs in brain) PMID:16754670
- Clptm1 (cleft lip and palate associated transmembrane protein 1): enables, IDA PMID:29395912
- Trak1 (trafficking protein, kinesin binding 1): enables, IDA PMID:16380713; IBA

Genes annotated directly: enables, ISO; IEA (4):
Gabra5, Gabrb1, Gabrg1, Maf1

GO term: GABA receptor binding
Binding to a gamma-aminobutyric acid (GABA, 4-aminobutyrate) receptor.
Identifier: GO:0050811
Synonyms: 4-aminobutanoate receptor binding; 4-aminobutyrate receptor binding; gamma-aminobutyric acid receptor binding
Parent terms: is a signaling receptor binding
